Organism: Xenopus laevis
Source: Gene Ontology annotations
Aspect: biological process
Evidence codes: IEA electronic annotation

Genes annotated directly: acts upstream of or within, IEA (33):
cep89.L, dlg1.L, dlg1.S, dlg3.L, dlg4.S, doc2a.L, doc2a.S, doc2b.L, elfn1.L, elfn1.S, elfn2.L, elfn2.S, gabrb1.L, gabrb2.L, gabrb3.S, htr1b.L, htr1b.S, htr1d.S, htr7.L, htr7l.L, htr7l.S, pmch.S, pnoc.L, pnoc.S, rapsn.L,
rapsn.S, sv2a.L, sv2a.S, sv2b.L, sv2b.S, sv2c.L, sv2c.S, unc13c.L

Further genes annotated to more specific terms (12):
cadps.L, cadps.S, cadps2.L, cadps2.S, lin7b.L, lin7c.2.L, lin7c.L, syn1.S, syn2.L, syn2.S, syn3.L, vamp2.L

GO term: chemical synaptic transmission
The vesicular release of classical neurotransmitter molecules from a presynapse, across a chemical synapse, the subsequent activation of neurotransmitter receptors at the postsynapse of a target cell (neuron, muscle, or secretory cell) and the effects of this activation on the postsynaptic membrane potential and ionic composition of the postsynaptic cytosol. This process encompasses both spontaneous and evoked release of neurotransmitter and all parts of synaptic vesicle exocytosis. Evoked transmission starts with the arrival of an action potential at the presynapse.
Identifier: GO:0007268
Parent terms: is a anterograde trans-synaptic signaling
Child terms with annotated genes: neurotransmitter secretion (12)
